# pheromone receptor activity

Organism: Rattus norvegicus
Source: Gene Ontology annotations
Aspect: molecular function
Evidence codes: IEA electronic annotation; NAS non-traceable author statement

Combining with a pheromone to initiate a change in cell activity. A pheromone is a substance used in olfactory communication between organisms of the same species eliciting a change in sexual or social behavior.

Genes annotated directly (1):
- Vom2r44 (vomeronasal 2 receptor 44): enables, NAS PMID:9292726

Genes annotated directly: enables, IEA (88):
Vom1r34l1, Vom1r114, Vom1r13, Vom1r93, Vom1r89, Vom1r50, Vom1r35, Vom1r88, Vom1r102, Vom1r17, Vom1r11, Vom1r79, Vom1r43, Vom1r32, Vom1r41, Vom1r37, Vom1r92, Vom1r97, Vom1r31, Vom1r81, Vom1r15, Vom1r23, Vom1r72, Vom1r85, Vom1r74,
Vom1r7, Vom1r73, Vom1r77, Vom1r113, Vom1r45, Vom1r98, Vom1r30, Vom1r29, Vom1r20, Vom1r87, Vom1r107, LOC134484885, Vom1r101, Vom1r90, Vom1r75, Vom1r104, Vom1r62, Vom1r108, Vom1r70, Vom1r8, Vom1r21, Vom1r49, Vom1r47, Vom1r106, Vom1r112,
Vom1r68, Vom1r57, Vom1r2-ps1, Vom1r27, Vom1r94, Vom1r4, Vom1r76, Vom1r78, Vom1r39, Vom1r69, Vom1r103, Vom1r84, Vom1r66, Vom1r110, Vom1r36, Vom1r9, LOC134478863, Vom1r6, Vom1r95, Vom1r38, LOC120093107, Vom1r44, Vom1r16, Vom1r10, Vom1r82,
Vom1r71, Vom1r60, Vom1r96, Vom1r22, Vom1r67, Vom1r99, Vom1r40, Vom1r55, Vom1r58, Vom1r61, Vom1r100, Vom1r34, Vom1r1

Identifier: GO:0016503
Parent terms: is a G protein-coupled receptor activity
